Ganglioside GM1 (d18:0/23:0)
Homo sapiens, Harmonizome dataset HMDB Metabolites of Enzymes

Link: http://www.hmdb.ca/metabolites/HMDB11884
Set type: metabolite
Association: protein-metabolite associations by manual literature curation
Measurement: association by literature curation

Genes (43):
- PIGH (phosphatidylinositol glycan anchor biosynthesis class H)
- PLEKHA8P1 (pleckstrin homology domain containing A8 pseudogene 1)
- NEU3 (neuraminidase 3)
- ST3GAL5 (ST3 beta-galactoside alpha-2,3-sialyltransferase 5)
- PIGU (phosphatidylinositol glycan anchor biosynthesis class U)
- GLTPD2 (glycolipid transfer protein domain containing 2)
- GBGT1 (globoside alpha-1,3-N-acetylgalactosaminyltransferase 1 (FORS blood group))
- PIGC (phosphatidylinositol glycan anchor biosynthesis class C)
- PIGW (phosphatidylinositol glycan anchor biosynthesis class W)
- PIGF (phosphatidylinositol glycan anchor biosynthesis class F)
- GPAA1 (glycosylphosphatidylinositol anchor attachment 1)
- PIGB (phosphatidylinositol glycan anchor biosynthesis class B)
- ST8SIA1 (ST8 alpha-N-acetyl-neuraminide alpha-2,8-sialyltransferase 1)
- B3GALT4 (beta-1,3-galactosyltransferase 4)
- PIGS (phosphatidylinositol glycan anchor biosynthesis class S)
- PIGV (phosphatidylinositol glycan anchor biosynthesis class V)
- NPC2 (NPC intracellular cholesterol transporter 2)
- PIGX (phosphatidylinositol glycan anchor biosynthesis class X)
- PIGT (phosphatidylinositol glycan anchor biosynthesis class T)
- CD1D (CD1d molecule)
- CD1E (CD1e molecule)
- PIGM (phosphatidylinositol glycan anchor biosynthesis class M)
- PIGY (phosphatidylinositol glycan anchor biosynthesis class Y)
- PLEKHA8 (pleckstrin homology domain containing A8)
- PIGZ (phosphatidylinositol glycan anchor biosynthesis class Z (Gwada blood group))
- GBA2 (glucosylceramidase beta 2)
- B3GALT5 (beta-1,3-galactosyltransferase 5)
- PIGN (phosphatidylinositol glycan anchor biosynthesis class N)
- CPTP (ceramide-1-phosphate transfer protein)
- PIGK (phosphatidylinositol glycan anchor biosynthesis class K)
- PIGO (phosphatidylinositol glycan anchor biosynthesis class O)
- PIGL (phosphatidylinositol glycan anchor biosynthesis class L)
- PIGA (phosphatidylinositol glycan anchor biosynthesis class A)
- CD1B (CD1b molecule)
- B3GNT5 (UDP-GlcNAc:betaGal beta-1,3-N-acetylglucosaminyltransferase 5)
- GM2A (ganglioside GM2 activator)
- PIGP (phosphatidylinositol glycan anchor biosynthesis class P)
- CD1C (CD1c molecule)
- PIGG (phosphatidylinositol glycan anchor biosynthesis class G (EMM blood group))
- CD1A (CD1a molecule)
- PIGQ (phosphatidylinositol glycan anchor biosynthesis class Q)
- LBP (lipopolysaccharide binding protein)
- GLTP (glycolipid transfer protein)
